familial hemophagocytic lymphohistiocytosis 5
Mus musculus, Alliance of Genome Resources disease annotations

A hemophagocytic lymphohistiocytosis that has material basis in a mutation of the STXBP2 gene on chromosome 19p13.2.

Identifier: DOID:0110925
Synonyms: familial hemophagocytic lymphohistiocytosis 5 with or without microvillus inclusion disease; FHL5; HLH5; HPLH5; STXBP2-RELATED CONDITION
Parent terms: is a monogenic disease; is a Familial Hemophagocytic Lymphohistiocytoses
Evidence codes: IEA electronic annotation

Associated genes (1):
- Stxbp2 (syntaxin binding protein 2): implicated via orthology, IEA based on STXBP2 (Hsa)
